# Allantois cell, Embryo

Organism: Mus musculus
Source: CellMarker 2.0
Tissue: Embryo
Condition: normal

Marker genes (3):
- Pitx1 (paired-like homeodomain transcription factor 1): single-cell sequencing (PMID 27383781)
- Tbx4 (T-box 4): single-cell sequencing (PMID 27383781)
- Col1a1 (collagen, type I, alpha 1): single-cell sequencing (PMID 27383781)

Papers: Resolving early mesoderm diversification through single-cell expression profiling. Nature 2016 (PMID 27383781)
